REPIN1 (human)
Homo sapiens, Enrichr library TRANSFAC and JASPAR PWMs

Set type: genes with a predicted binding motif of a transcription factor near the promoter
Resource: http://jaspar.genereg.net/html/DOWNLOAD/

Genes (1466):
SEPTIN10, MARCHF11, SEPTIN11, SELENOF, MARCHF3, SEPTIN5, SEPTIN6, ABCD3, ABHD15, ABHD5, ABTB1, ACAA1, ACAN, ACHE, ACSBG1, ACSL3, ACSL5, ACTN4, ACTR6, ACVRL1, ACY3, ADAM15, ADAM8, ADCY3, ADCY8,
ADD1, ADGRA2, ADGRG1, ADGRL1, ADPRH, ADRA1D, ADRB1, AFG2A, AFMID, AGAP3, AHCY, AIRIM, AJAP1, AK3, ALCAM, ALDH1A2, ALKAL2, ALKBH4, ALOX15B, ALOX5, AMH, ANAPC10, ANAPC11, ANK1, ANKH,
ANKRD27, ANKRD30B, ANKRD36, ANKRD36B, ANKRD37, ANKRD45, ANKRD9, ANKS1B, ANKS3, ANO2, ANO8, AP1S3, AP3B2, AP4E1, AP5M1, AP5Z1, ARAP2, ARF3, ARFRP1, ARHGAP20, ARHGAP22, ARHGAP42, ARHGAP5, ARHGAP6, ARHGDIA,
ARHGEF10L, ARHGEF40, ARID3A, ARID5B, ARK2C, ARL16, ARL3, ARL6IP4, ARMC10, ARPC1B, ARPC4, ARPIN-AP3S2, ART5, ASB6, ASMTL, ASPDH, ATF1, ATG16L1, ATG9A, ATL3, ATP2B3, ATP4B, ATP5F1A, ATP5F1D, ATP5ME,
ATP5PB, ATP5PF, ATP6V1D, ATRNL1, ATXN7, ATXN7L3, AXIN1, B3GALNT1, B3GALNT2, B4GALT2, B4GALT7, BAG5, BAMBI, BARX2, BAX, BCL2, BCL7A, BCOR, BDH1, BDNF, BEND3, BEND6, BICD1, BIN2, BLOC1S3,
BMP1, BMP15, BMP2K, BMPER, BMPR1A, BORCS8-MEF2B, BRD8, BRD9, BRF1, BRIX1, BRPF1, BSND, BTBD6, BTG2, BUD31, C11orf68, C11orf96, C17orf100, C17orf107, C18orf63, C22orf23, C2orf15, C2orf76, C5orf52, C6orf47,
C6orf52, C6orf62, C9orf163, C9orf43, C9orf85, CAB39, CABIN1, CACFD1, CACHD1, CACNA1G, CACNG6, CADM4, CADPS2, CALB2, CALHM2, CALM1, CAMK2A, CAMK4, CAMKK2, CAMTA1, CAPN1, CAPN5, CAPNS1, CARINH, CARMIL3,
CASKIN2, CASP3, CASP9, CASR, CASZ1, CATSPERD, CAV1, CBLL2, CBLN3, CBLN4, CBX7, CBX8, CCDC107, CCDC136, CCDC142, CCDC148, CCDC178, CCDC18, CCDC77, CCDC78, CCDC92, CCNC, CCNE1, CCNE2, CCNL1,
CCNY, CD274, CD59, CDC20B, CDC42SE1, CDCA5, CDCA8, CDH5, CDHR5, CDIP1, CDK11A, CDK11B, CDK2AP2, CDK5, CDKN2A, CDV3, CEACAM8, CELF4, CENPE, CENPO, CEP112, CEP68, CERK, CFAP263, CFAP276,
CFAP298, CFAP43, CFAP52, CFLAR, CGB7, CHCHD7, CHD6, CHPF, CHRDL2, CIAPIN1, CIC, CILK1, CIMIP2B, CINP, CIRBP, CKAP2L, CLCN2, CLCN7, CLDN15, CLEC16A, CLIC3, CLP1, CLTB, CMIP, CMTM1,
CNFN, CNKSR2, CNMD, CNNM3, CNNM4, CNOT11, CNOT6, CNPPD1, CNTN5, CNTNAP4, COA8, COL18A1, COL22A1, COL4A2, COL9A3, COMMD5, COMP, COQ10A, COQ8A, CPA1, CPLX1, CPN2, CPNE2, CPSF1, CPT1B,
CRAT, CREB1, CREB3L3, CRTAC1, CRYL1, CRYZL1, CSGALNACT2, CSKMT, CSNK1G2, CSNK2B, CTBP1, CTDNEP1, CTDP1, CTNNBIP1, CTPS1, CTR9, CTRC, CTSZ, CUL4A, CX3CR1, CXCL1, CXXC5, CYB5R2, CYB5R3, CYP27C1,
DAPK3, DARS1, DBP, DCAF10, DCAF7, DCLRE1A, DDIT3, DDR1, DDX3X, DEPDC5, DGAT2L6, DGKD, DGKH, DHRS11, DHRS12, DHX8, DIDO1, DIP2C, DIPK1A, DLL1, DLL4, DMTN, DNAAF19, DNAJB5, DNAJC22,
DNAJC27, DNASE1L2, DONSON, DPF3, DPH3, DPH3P1, DPP10, DPP6, DPYSL2, DPYSL3, DPYSL4, DRAM2, DTNB, DUSP12, DUSP15, DUSP4, DUSP6, DUSP8, DUT, DYNC1LI1, DYNLL1, DYNLL2, DYNLT2, DYRK1A, E2F8,
EAPP, ECHS1, ECI1, EEF1AKMT2, EEF1D, EEPD1, EFNA1, EFNB2, EGLN2, EGR3, EHBP1L1, EIF1B, EIF3B, EIF4ENIF1, EIF4G1, EIF5, EIF5A, EIPR1, ELAVL3, ELMOD2, ELN, ELP5, EME1, EML5, EML6,
EN2, ENKD1, ENOPH1, ENPP5, ENPP7, ENY2, EOLA2, EPAS1, EPHA4, EPHA6, EPHA8, EPHB1, EPHB2, EPHB4, EPN1, ERBIN, ESCO1, ESRRG, ETV1, EVA1C, EVC2, EXD3, F2RL3, FAM131A, FAM133A,
FAM135B, FAM169A, FAM170B, FAM217B, FAM221B, FAM241A, FAM25A, FAM76B, FAM78A, FAM9C, FANCA, FANCE, FANCI, FARP1, FASN, FASTKD2, FAT1, FBLN5, FBXL13, FBXL17, FBXL19, FBXL20, FBXO32, FBXO36, FBXO45,
FBXO5, FDX2, FGF2, FGFR1, FJX1, FKBP7, FLCN, FLT1, FNBP1L, FNIP1, FOSL2, FOXB1, FOXC2, FOXF1, FOXH1, FOXJ1, FOXJ2, FOXK1, FOXK2, FOXN2, FOXO3, FOXP4, FOXRED2, FRAS1, FSAF1,
FSCN1, FSTL3, FSTL5, FTL, FTO, FUT3, FXR2, FXYD5, G0S2, GABARAPL1, GABRA4, GABRB1, GAD2, GALNT14, GALNT6, GALP, GANAB, GANC, GAREM2, GATA2, GATA5, GCK, GDF7, GDNF, GET3,
GFER, GFI1, GFPT2, GFRA1, GINS1, GIT1, GJB6, GLB1L3, GLI4, GLRB, GLRX3, GLT8D1, GLYR1, GMNC, GMPPA, GNAI2, GNB4, GNG13, GOLGA2, GOLPH3, GP1BB, GPALPP1, GPC1, GPD2, GPM6B,
GPR108, GPR148, GPR161, GPR26, GPR3, GPR68, GPR84, GPRC5B, GPS1, GPT, GPX2, GRB10, GREM1, GRHL1, GRIN1, GRK5, GSS, GTF2H3, GTPBP3, GUK1, H2AZ2, H2BC11, H2BC21, H2BC8, H3C14,
H3C15, HAAO, HADH, HBZ, HCFC1, HCRTR1, HCRTR2, HDAC7, HDDC3, HEBP2, HEG1, HELB, HELZ, HELZ2, HEY2, HEYL, HGC6.3, HGS, HGSNAT, HIC1, HIPK2, HIRIP3, HJURP, HMCES, HMGXB4,
HMX2, HNRNPA2B1, HNRNPAB, HNRNPU, HOPX, HOXA1, HOXB13, HOXD13, HPCAL1, HSDL2, HSP90AB1, HSPA12B, HSPBAP1, HSPD1, HSPE1, HSPE1-MOBKL3, HSPG2, IARS1, ICA1L, ID2, IDH1, IFITM2, IFT52, IFT57, IGF1R,
IKBKG, IL17RA, ILK, ILRUN, IMMP2L, IMPA1, IMPA2, IMPDH1, ING3, ING5, INO80B, INPP5A, INSM2, IRAK1, IRF3, IRF5, IRX1, IRX6, ISCA2, ISG20L2, ISL2, ISLR, IST1, ISY1, ISY1-RAB43,
ISYNA1, ITGA5, ITGAE, ITGB8, ITIH1, JAG1, JAG2, JAKMIP1, JAZF1, JMJD6, JMJD8, JOSD2, JUNB, KARS1, KAT6A, KATNAL1, KCNA2, KCNA4, KCNB1, KCNC1, KCNC4, KCND2, KCND3, KCNG1, KCNH3,
KCNH5, KCNH7, KCNIP4, KCNJ3, KCNJ4, KCNK10, KCNS2, KCTD1, KCTD17, KCTD6, KCTD7, KCTD9, KDM3A, KDM7A, KIAA0232, KIAA0319, KIAA0319L, KIAA1191, KIAA1614, KICS2, KIF1A, KIF24, KIF25, KIF2A, KIF4A,
KIFC1, KIFC3, KISS1, KLF13, KLF15, KLF4, KLF6, KLHL17, KLHL22, KLHL6, KLHL7, KLHL8, KPNA3, KRT23, KRT27, KRT40, KRT5, KRTAP10-6, KRTAP5-5, KSR2, LAD1, LBH, LBX1, LCOR, LDHA,
LDHC, LDLRAD1, LDLRAD4, LENG9, LEPR, LFNG, LHB, LHFPL6, LHX5, LIMK1, LINC02693, LINC02872, LIPT1, LITAF, LLGL1, LOC285033, LOC345643, LOC402160, LOC645277, LOC729991, LPAR2, LRFN3, LRFN4, LRFN5, LRIG1,
LRP1, LRP2, LRP3, LRP5, LRP8, LRRC14, LRRC15, LRRC20, LRRC24, LRRC32, LRRC36, LSP1, LST1, LTAP1, LTBP2, LUC7L2, LUC7L3, LYL1, LYPD6, LYSMD4, LZTS1, LZTS2, MAB21L1, MAD2L2, MADD,
MAGEA2, MAGED2, MAN1A1, MAN1C1, MANSC1, MAP1LC3A, MAP1LC3B, MAP3K10, MAP3K12, MAP3K6, MAP4K4, MAPK8, MAPK9, MAPKAPK3, MARF1, MATCAP2, MATR3, MAZ, MBNL3, MBP, MBTPS1, MC5R, MCPH1, MDK, MED25,
MED31, MEF2C, MEIS1, METRN, METTL21A, METTL23, METTL25B, METTL4, MFAP3L, MFRP, MGAT1, MGLL, MGRN1, MIDEAS, MINAR1, MIS12, MKLN1, MLX, MMAB, MMD, MMEL1, MMP15, MMP25, MNMIP1, MNX1,
MOAP1, MOB1B, MOGAT1, MORC2, MORC3, MORN1, MORN4, MPPED1, MPRIP, MPZL1, MRAP2, MRGBP, MROH1, MRPL40, MRPL58, MRPS2, MRPS25, MSL2, MSL3, MSTO1, MSX1, MT2A, MTFR1L, MTRNR2L6, MTRR,
MXRA8, MYADM, MYLIP, MYLK, MYO1C, MYO1D, MYO6, MYO7A, MYOM3, MYRF, MYRIP, NABP1, NALF2, NAT14, NAT16, NAV2, NBL1, NBPF1, NCALD, NCAPG, NCAPH2, NCBP2, NCK1, NCS1, NDN,
NDOR1, NDUFA1, NDUFAF8, NDUFB1, NDUFS1, NDUFS7, NDUFV3, NECAB2, NECTIN2, NEDD1, NEK1, NELFA, NFAM1, NFKB2, NGEF, NHERF1, NIBAN2, NICOL1, NID2, NKD2, NKX2-1, NKX2-8, NKX6-2, NMRAL1, NOM1,
NOS1, NOS1AP, NOTUM, NOX5, NOXA1, NPFF, NPHP4, NPM2, NPRL3, NR2F2, NR3C1, NRG1, NRN1, NRXN2, NSD1, NSDHL, NSMCE4A, NSUN5, NT5M, NTN4, NTRK1, NTRK2, NUBP2, NUDCD1, NUDT16,
NUDT2, NUDT6, NUDT8, NUP210, NUP50, NUTF2, NXF1, OARD1, OBSL1, ODAD2, ODC1, OFD1, OGFOD1, OGT, OIP5, OLFM1, OLIG2, OPN1LW, OPN1MW, OPRL1, OSBPL3, OTP, OTUD4, P2RX6, PABIR2,
PABPC1, PABPC4L, PAICS, PAK1, PANK4, PAOX, PAPSS1, PARP14, PASK, PAWR, PAX3, PAXIP1, PCBP4, PCDH9, PCNA, PCSK7, PCYT1B, PCYT2, PDAP1, PDCD6, PDE10A, PDE1C, PDE5A, PDF, PDGFA,
PDGFC, PDIA3, PDLIM2, PDPN, PEAR1, PECR, PENK, PER2, PEX10, PFDN1, PFDN4, PFKFB4, PGAM1, PGAP6, PGM5, PHACTR3, PHAX, PHGDH, PHKB, PHKG2, PHLDA2, PHRF1, PI4K2B, PICALM, PIERCE1,
PIGA, PIGQ, PIGZ, PIM3, PITPNA, PKNOX1, PKP1, PKP2, PKP3, PKP4, PLAC8L1, PLAGL2, PLCG1, PLD2, PLEKHA3, PLEKHD1, PLEKHG6, PLEKHJ1, PLEKHO2, PLPP2, PLSCR4, PLXDC2, PLXNA2, PNKD, PNMA2,
PNRC2, PODXL, POFUT1, POFUT2, POLR2E, POLR2H, POTEG, POTEH, POTEM, POU2AF1, PPARG, PPDPF, PPIA, PPM1D, PPP1R16B, PPP1R2, PPP1R7, PPP1R9A, PRAMEF16, PRDM12, PRDM16, PRDX5, PRELID3B, PRICKLE1, PRICKLE3,
PRKAG1, PRKCE, PRKD2, PRKG1, PRMT1, PRPS1, PRR3, PRR7, PRRG1, PRRG4, PRRX2, PRSS12, PRTFDC1, PRTG, PRUNE2, PSAT1, PSCA, PSD, PSMB9, PSMD13, PSMG1, PSORS1C2, PSPH, PTCD1, PTCHD1,
PTCHD4, PTHLH, PTK6, PTMA, PTPN6, PTPRB, PTPRE, PTPRN2, PTRHD1, PUF60, PURG, PUS1, PWWP2B, PXDC1, QRICH2, QTGAL, RAB11B, RAB11FIP1, RAB14, RAB1B, RAB28, RAB35, RAB39A, RABEPK, RABGAP1L,
RAC3, RAD23A, RANBP1, RAP2B, RAPGEF3, RAPSN, RARA, RASAL2, RASGEF1A, RASGRP1, RASL11B, RASSF1, RASSF7, RAVER1, RAVER2, RBBP4, RBFOX2, RBM26, RBM39, RBPMS, RCN1, RECQL4, REEP3, RET, RETREG2,
REV1, RGL1, RGS10, RGS3, RHBDF1, RHBDL1, RILPL1, RIMKLA, RING1, RNASEH1, RND2, RNF138, RNF144A, RNF145, RNF157, RNF170, RNF207, RNF212, RNF213, RNF44, RNFT2, RNH1, ROBO1, ROCK2, ROMO1,
RPA4, RPL22, RPL26, RPL28, RPL3, RPLP1, RPP25, RPS16, RPS27L, RPS28, RPS29, RPS3, RPS5, RPS6KA1, RPS6KA2, RPS6KA4, RPUSD1, RRAS, RRAS2, RRM2, RRP7A, RRP8, RTCB, RTL8C, RTN4RL1,
RTTN, S100A1, S1PR3, SAMD4A, SAP130, SAR1B, SBF2, SBSPON, SCAF11, SCARA3, SCMH1, SCML1, SCN1B, SCN4A, SCO2, SCRT1, SDC3, SDF2L1, SDF4, SEL1L, SELENOO, SEMA3F, SEMA6A, SEMA7A, SERF2,
SERP2, SERPIND1, SESN1, SETD1B, SETX, SF3B2, SFMBT1, SFMBT2, SFT2D1, SFXN1, SH2B1, SH3RF1, SHANK1, SHARPIN, SHISA2, SHISAL2A, SHROOM2, SIPA1, SKI, SLC10A7, SLC12A6, SLC16A12, SLC17A7, SLC22A17, SLC22A4,
SLC22A8, SLC24A2, SLC25A22, SLC25A25, SLC25A39, SLC25A42, SLC26A10P, SLC29A1, SLC29A3, SLC2A4RG, SLC35D4, SLC35E2B, SLC35H1, SLC43A2, SLC45A4, SLC4A2, SLC6A2, SLC6A3, SLC6A4, SLC6A5, SLC7A2, SLC9A1, SLIT2, SLITRK4, SLTM,
SMAD1, SMAD2, SMAD6, SMAD7, SMAD9, SMARCA4, SMARCC2, SMARCE1, SMTNL2, SMU1, SNAP25, SNAPC2, SNCAIP, SNRK, SNTB1, SNTN, SNX22, SNX25, SORCS1, SORCS3, SOX14, SOX7, SOX8, SP3, SPART,
SPATA6, SPATC1L, SPATS2, SPEG, SPG7, SPHK1, SPIN4, SPON2, SPSB4, SPTBN4, SRC, SRCIN1, SS18L2, SSBP2, SSR3, ST20, ST20-MTHFS, ST3GAL3, ST3GAL4, ST6GAL2, STAC, STAG2, STAG3, STK25, STK33,
STOX1, STRN4, STX8, STXBP5, SUCO, SUGP1, SUGP2, SUMO3, SUN2, SURF1, SUV39H1, SV2B, SV2C, SVIL, SYBU, SYK, SYNCRIP, SYNE1, SYT15, SYT3, SYT6, SYVN1, TACC3, TAF9B, TANGO6,
TARBP2, TATDN2, TBC1D8, TBCD, TBL2, TBXAS1, TBXT, TCAP, TCEAL6, TCERG1L, TDRD9, TEAD3, TEKT3, TENT4A, TEX28, TFB1M, TFF3, TGIF2-RAB5IF, THAP8, THBS1, THBS3, THOC1, THOC5, TIA1, TIMM29,
TIMP2, TIPE1, TIPIN, TLCD3B, TLE2, TLK2, TLX2, TM7SF2, TMED4, TMEFF2, TMEM107, TMEM108, TMEM129, TMEM132D, TMEM141, TMEM184A, TMEM196, TMEM198, TMEM25, TMEM260, TMEM37, TMEM43, TMEM8B, TMEM92, TMPO,
TMSB10, TNFRSF4, TNIK, TNK2, TNPO2, TNS2, TOB2, TOM1, TONSL, TP53BP2, TP53I13, TP73, TPD52, TPGS1, TPM1, TPPP, TRAPPC11, TRAPPC12, TRAPPC2, TRIL, TRIM40, TRIM47, TRIM54, TRIM56, TRIM7,
TRIM71, TRIO, TRMT5, TRPC5, TRPM6, TSLP, TSNARE1, TSPAN10, TSPAN18, TSPAN9, TSPYL5, TSSK3, TST, TTC31, TTF2, TTLL12, TTLL5, TTLL9, TUBA4A, TUT4, UBAC2, UBAP2L, UBC, UBE2D3, UBE2L6,
UBE2Q2, UBN1, UBP1, UBQLN4, UBTD1, UBXN7, UCHL5, UFD1, UHRF1, UNC119, UNC45A, UNKL, UQCC3, URB2, USF1, USF2, USH1G, USP2, USP36, USP48, VASP, VPS16, VPS28, VPS53, VSIG10,
VWC2, WBP2, WDR45, WDR62, WDR82, WFIKKN1, WFIKKN2, WHRN, WIPI2, WNK1, WRAP53, WRN, XRCC6, YAP1, YBEY, YBX3, YDJC, YIF1A, YTHDC2, YWHAZ, ZACN, ZBED5, ZBTB3, ZBTB47, ZBTB7A,
ZBTB7B, ZC3H18, ZCCHC3, ZEB1, ZFAND4, ZFP41, ZFP42, ZFPL1, ZFTA, ZGPAT, ZIC1, ZIC3, ZIC4, ZMIZ1, ZNF135, ZNF160, ZNF185, ZNF236, ZNF248, ZNF260, ZNF346, ZNF354A, ZNF362, ZNF385B, ZNF420,
ZNF444, ZNF473, ZNF48, ZNF492, ZNF517, ZNF529, ZNF555, ZNF576, ZNF596, ZNF644, ZNF646, ZNF688, ZNF703, ZNF76, ZNF792, ZNF8
